Organism: Bos taurus
Source: Gene Ontology annotations
Aspect: molecular function
Evidence codes: IBA biological aspect of ancestor; IEA electronic annotation; ISS sequence or structural similarity

Genes annotated directly (2):
- PCCA: enables, IEA
- PCCB: enables, IEA; ISS; IBA

GO term: propionyl-CoA carboxylase activity
Catalysis of the reaction: ATP + propanoyl-CoA + HCO3- = ADP + phosphate + (S)-methylmalonyl-CoA.
Identifier: GO:0004658
Parent terms: is a CoA carboxylase activity
